# subaortic stenosis

Organism: Homo sapiens
Source: Harmonizome dataset GWASdb SNP-Phenotype Associations
Set type: phenotype
Association: gene-phenotype associations by manual GWAS curation
Measurement: genetic association by data aggregation from genome-wide association and other genetic association studies

Genes (14):
MAML3, NHERF2, HLA-B, PIEZO1, SLC17A3, ZNF385D, REXO4, MYLK, ZBTB16, TNFRSF1A, AXIN1, PDIA2, CD44, CSF1R

Link: http://jjwanglab.org/gwasdb/gwasdb2/gwasdb2/go_trait/HP:0001682
